Disease: fundus albipunctatus
Species: Rattus norvegicus
Database: Rat Genome Database disease ontology annotations
Description: A fundus dystrophy that is characterized by discrete uniform white dots over the entire fundus with greatest density in the midperiphery and no macular involvement.
Identifier: DOID:11105
Synonyms: pigmentary retinal dystrophy; RDH5-RELATED DISORDERS
Parent terms: is a retinal disease; is a fundus dystrophy
Evidence codes: ISO sequence orthology; ISS sequence or structural similarity

Genes annotated directly (6):
- Mfrp (membrane frizzled-related protein): ISS from MouseDO
- Prph2 (peripherin 2): ISO from CTD; ISO from OMIM; ISO from ClinVar PMID:10193525; 2 more
- Rdh5 (retinol dehydrogenase 5): ISO from OMIM; ISO from CTD PMID:18048336
- Rho (rhodopsin): ISO from OMIM; ISO from ClinVar PMID:10967073; ISO from CTD PMID:8554077
- Rlbp1 (retinaldehyde binding protein 1): ISO from CTD; ISO from OMIM; ISO from ClinVar PMID:10102298
- Rpe65 (retinoid isomerohydrolase RPE65): ISO from ClinVar PMID:18539930
